# IMP cyclohydrolase activity

Organism: Sus scrofa
Source: Gene Ontology annotations
Aspect: molecular function
Evidence codes: IEA electronic annotation

Catalysis of the reaction: IMP + H2O = 5-formamido-1-(5-phosphoribosyl)imidazole-4-carboxamide.

Genes annotated directly (1):
- ATIC (5-aminoimidazole-4-carboxamide ribonucleotide formyltransferase/IMP cyclohydrolase): enables, IEA

Identifier: GO:0003937
Parent terms: is a cyclohydrolase activity
